Transcription factor: RBPJ (recombination signal binding protein for immunoglobulin kappa J region)
Organism: Homo sapiens
Source: UniBind robust binding sites (part 1 of 4)
Method: ChIP-seq peaks with a well-placed motif match, within 1000 bases of a transcription start site; from most of the collection's experiments

Genes with a site, most supported first (10656):
MIR4425, S1PR2, ENSG00000290609, ZNF155, Z82244.2, RBX1, ENSG00000289385, HES1, POLR1F, LINC01607, ISG15, HES4, ARID4B, GGPS1, TBCE, TAF6L, AP001160.2, PAN2, NACA, ATP7B, ALG11, PPCDC, UNKL-AS1, UQCRC2, AC092119.2,
IRF8, RPL23A, SNORD42B, RARA, ENSG00000287644, ICAM2, NAPG, TMX3, CIRBP, FEM1A, AC005523.1, DAND5, GATAD2A, ZNF45, OPA3, ZNF256, ERVK3-1, ZC3H15, CSNK2A1, PEX26, AC016027.1, ENSG00000288683, EIF4ENIF1, AL096701.4, NGLY1,
OXSM, CNOT10, LZTFL1, SLC33A1, ENSG00000284952, LOC105374174, SKIL, BLOC1S4, RBPJ, ENSG00000269961, HEY2, HEY2-AS1, MTRF1L, STARD3NL, ENSG00000291153, PMS2P4, RNY4, GPKOW, RPL39, LOC107985694, NADK, ALDH4A1, ENSG00000289452, RPL5, TMED5,
CCDC18, RNVU1-21, MIR5087, LAMTOR2, UBQLN4, KLHL20, TPR, ODR4, RO60, UCHL5, ENSG00000203709, ENSG00000258082, CHRM3-AS2, ARL5B, MAP3K8, ENSG00000289874, EPC1, ENSG00000233825, RUFY2, BORCS7, ENSG00000270316, AL358790.1, GRK5, STIM1, STIM1-AS1,
AC090587.2, TRIM5, NUCB2, ELP4, IMMP1L, ENSG00000255139, TTC9C, WDR74, SLC3A2, SNHG1, SNORD25, SNORD26, FKBP2, LOC114841035, MALAT1, RPS3, SNORD15A, RAB30, M6PR, ETFBKMT, RHEBL1, DNAJC14, TMEM198B, IKBIP, APAF1,
RIC8B, ENSG00000257545, AC078929.1, ALKBH2, CDK8, ARHGEF7, DMAC2L, EXD2, FCF1, AREL1, RCOR1, BMF, GALK2, MAPK6, PDCD7, RNU6-1, MAN2C1, ENSG00000260274, LINC00921, ENSG00000290183, LINC01569, ENSG00000140650, TMEM186, ENSG00000241641, PLK1,
RPGRIP1L, FTO, NUP88, RPAIN, DHX33, ENSG00000262099, CCR7, STAT3, TUBG1, RETREG3, TMEM101, DCAKD, METTL2A, SPHK1, RNF213, AP005482.2, RPRD1A, RPL36, HSD11B1L, MICOS13, TIMM44, AC010336.8, DNASE2, AC020934.2, ENSG00000279748,
URI1, NUDT19, ENSG00000267475, ZNF181, AC020910.5, ZNF570, ZNF569, MAP4K1, EIF3K, PLEKHG2, COQ8B, ITPKC, GSK3A, ENSG00000279539, NOP53, PPP1R15A, PIH1D1, C19orf48P, ZNF614, ZNF749, RRM2, MAPRE3, EIF2B4, SNX17, LCLAT1,
DYNC2LI1, LRPPRC, ENSG00000288707, SLC1A4, INO80B, INO80B-WBP1, EIF2AK3, DDX18, EPB41L5, R3HDM1, ZRANB3, ENSG00000229104, TTC21B, ENSG00000237126, USP40, SNRPB, TASP1, FAM182A, ADNP, RWDD2B, TIAM1, TIAM1-AS1, ACO2, CD47, GTPBP8,
AC074044.1, GSK3B-DT, ISY1, ISY1-RAB43, ENSG00000288996, MSL2, STAG1, ATR, HLTF, HLTF-AS1, TIPARP, LINC00886, ZNF639, SH3TC1, WDR19, ENSG00000249207, COX18, SEC31A, THAP9, THAP9-AS1, PYURF, PIGY, PIGY-DT, HERC3, EIF4E,
AC019131.1, H2AZ1, ENSG00000245322, C4orf33, GUCY1A1, CASP3, PRIMPOL, SNX25, NUP155, ENSG00000177738, ENSG00000251131, ANXA2R, ARSK, SKIC3, CHD1, LOC100289230, SRP19, ENSG00000230612, IK, NDUFA2, MIR3655, SPRY4, LINC01844, ADAM19, SLU7,
TRIM41, NUP153, ENSG00000272269, GPSM3, MAPK14, CDC5L, CENPQ, MMUT, EEF1A1, NCOA7, ENSG00000227508, AIMP2, PMS2, ZNF12, ENSG00000290835, EPDR1, COA1, PMS2P3, CDK6-AS1, ZNF394, ENSG00000289600, PDIA4, NEIL2, RNU6-1276P, ESCO2,
HEY1, NBN, LRP12, EIF3E, NUDCD1, ENY2, MED30, CYC1, PUM3, ENSG00000289552, UBAP2, RN7SKP114, ENSG00000288949, CCDC107, RMRP, AL512604.3, EBLN3P, SMC5, ENSG00000268364, FKTN, FKTN-AS1, SYAP1, RBBP7, SH3KBP1, EIF2S3,
POLA1, USP11, OTUD5, ENSG00000288908, PHF8, TSR2, PGK1, ATP7A, ENSG00000248503, XIAP, MMGT1, SLC9A6, HCFC1, CAMTA1, ENSG00000237436, ENO1, ENO1-AS1, DFFA, RNU5E-1, AL021155.5, USP48, HNRNPR, RPL11, PAFAH2, DHDDS,
MED18, RCC1, PTP4A2, LOC128031832, ZMYM4, THRAP3, ZFP69B, ZFP69B-DT, RNU5D-1, KIF2C, TMEM69, NSUN4, STIL, AL445685.1, ENSG00000285839, BTF3L4, SERBP1, STXBP3, PSRC1, AHCYL1, STRIP1, LOC105378895, RSBN1, AL137856.1, RNVU1-14,
AC245014.3, TXNIP, RNVU1-2, MIR6077, RNVU1-27, ENSG00000206828, LINC00869, MRPS21, PRUNE1, MINDY1, ZNF687, ZNF687-AS1, RFX5, RFX5-AS1, MRPL9, OAZ3, SNAPIN, JTB, JTB-DT, TPM3, HAX1, ADAR, SHC1, CKS1B, EFNA1,
THBS3, MTX1, FDPS, LMNA, METTL25B, ISG20L2, MPC2, DCAF6, ENSG00000288139, ZBTB37, GAS5, SMG7-AS1, IVNS1ABP, ENSG00000273004, ZBTB41, ENSG00000290127, ENSG00000229989, TMEM183A, ENSG00000288925, RBBP5, RASSF5, DYRK3, DYRK3-AS1, NSL1, TATDN3,
RRP15, CNIH4, H2AC25, H2BC26, ABCB10, SIPA1L2, LINC01132, ZBTB18, ENSG00000289055, ZNF695, WDR37, IDI1, PHYH, ARHGAP21, ENKUR, THNSL1, EPC1-AS1, ZNF37A, ENSG00000283930, ZNF37BP, HNRNPF, SGMS1, ENSG00000226200, NRBF2, JMJD1C,
HNRNPH3, PBLD, ASCC1, ANAPC16, P4HA1, MRPS16, ENSG00000227540, ATAD1, CFL1P1, PTEN, PDCD4, NHLRC2, DCLRE1A, EIF3A, ENSG00000289126, TIAL1, PSTK, ABRAXAS2, C10orf143, RRM1, LINC02716, ZNF408, ARHGAP1, FAM111A, OSBP,
CCDC86, AP000777.2, FADS2, PRDX5, TRMT112, RASGRP2, ZNHIT2, AP003068.3, ENSG00000278952, BANF1, EIF1AD, CD248, PPP1CA, IL18BP, C2CD3, PPME1, PCF11, CCDC90B, ENSG00000255234, DLG2, CREBZF, FAM76B, CEP57, USP28, UBE4A,
RPS25, TRAPPC4, ENSG00000283704, HMBS, NLRX1, STT3A, ENSG00000149557, RAD52, GAPDH, EMG1, PHB2, ENSG00000290146, ETNK1, ETNK1-DT, IRAG2, ERGIC2, PUS7L, IRAK4, HDAC7, AC004466.2, ZNF641, AC090115.1, ARF3, ENSG00000272822, TMBIM6,
BCDIN3D, AC025259.1, AAAS, AC025162.2, RPS26, AC034102.3, RPL41, ZC3H10, STAT2, TIMELESS, BAZ2A, METTL1, EEF1AKMT3, ENSG00000257921, SLC16A7, MIRLET7IHG, AC048341.2, PPM1H, MDM2, ZFC3H1, THAP2, PHLDA1, ENSG00000257839, NDUFA12, UTP20,
ENSG00000257994, FICD, LINC01498, CORO1C, GPN3, FAM216A, VPS29, RAD9B, ENSG00000278993, TCTN1, PPP1CC, PRKAB1, PRKAB1-AS1, RNU4-2, SIRT4, DYNLL1, SRSF9, MLEC, SPPL3, ENSG00000279001, RILPL2, DHX37, ZNF140, TNFRSF19, CPAP,
PAN3, POMP, ENSG00000289569, UBL3, WBP4, VWA8, VWA8-AS1, DGKH, ENSG00000233259, SUCLA2, NUDT15, ENSG00000176124, KLF12, SLAIN1, MIR3665, RAP2A, AL442067.3, ENSG00000285448, ERCC5, AL353704.1, PARP2, AL355075.4, RPPH1, PNP, SLC7A7,
ENSG00000280129, NUBPL, ENSG00000257155, ENSG00000282885, CHURC1-FNTB, CHURC1, GPHN, FOS, SPTLC2, ENSG00000275198, LGMN, CCDC85C, AL160313.1, AL118558.3, ENSG00000289482, CDCA4, RAD51, RAD51-AS1, RMDN3, MGA, HAUS2, LRRC57, ENSG00000285942, GOLM2, ENSG00000289277,
COPS2, ENSG00000259467, MAPK6-DT, TPM1, EDC3, SNUPN, FBXO22, CIB2, IDH3A, SEC11A, AKAP13, MRPS11, MRPL46, POLG, POLG-DT, PRC1, PIGQ, RAB40C, METTL26, NTHL1, TSC2, E4F1, RNPS1, ENSG00000260778, ENSG00000215154,
LOC652276, ZNF263, NAA60, ZNF597, USP7-AS1, CLEC16A, ZC3H7A, GSPT1, AC010333.3, RPS15A, UBFD1, EARS2, IL21R, APOBR, SH2B1, QPRT, SPN, LOC112694756, TBX6, CD2BP2, ENSG00000260219, ZNF747, ZNF688, KAT8, AC135050.5,
NKD1, CHD9, NUP93-DT, NUP93, ARL2BP, CNOT1, TRADD, FBXL8, FBXL9P, TMEM208, DUS2, DDX28, CYB5B, NOB1, AARS1, DDX19B, DDX19A, DDX19A-DT, COG4, ZNF19, ATXN1L, PSMD7, PSMD7-DT, ZFP1, TMEM170A,
ENSG00000261717, MON1B, FBXO31, MAP1LC3B, PIEZO1, MC1R, SMG6, TSR1, ENSG00000289388, PAFAH1B1, ZZEF1, CYB5D2, SPAG7, ENSG00000215067, RNASEK, RNASEK-C17orf49, DLG4, TMEM102, ZBTB4, ENSG00000181222, WRAP53, SNORD118, AURKB, CTC1, NCOR1,
TNFAIP1, IFT20, FAM222B, PHF12, SSH2, EFCAB5, LOC105371734, RDM1P5, CDC6, BRCA1, NBR1, ENSG00000267002, ENSG00000267340, EFTUD2, DNAAF19, KIF18B, ENSG00000267334, NMT1, HEXIM1, AC142472.1, MRPL10, ATP5MC1, UBE2Z, ENSG00000248278, SPAG9,
NME1-NME2, NME1, AC015813.4, TSPOAP1, MTMR4, LOC124904154, SMG8, RNFT1, RNFT1-DT, CCDC47, DDX42, DDX5, CEP95, RPL17P41, ENSG00000227036, NAT9, SLC38A12, SUMO2, NUP85, SNHG16, AC015802.4, SEC14L1, SEPTIN9, LOC112268198, NPLOC4,
TSPAN10, CYBC1, MYL12A, RALBP1, LDLRAD4, TRAPPC8, AC009831.1, RPL17-C18orf32, RPL17, SNORD58B, TCF4, AC105105.1, PMAIP1, BCL2, TIMM21, FBXO15, TXNL4A, POLRMT, POLR2E, ABHD17A, MKNK2, OAZ1, ENSG00000273734, GNA15-DT, YJU2,
ENSG00000280247, DPP9, GTF2F1, ENSG00000214347, MIR6790, KHSRP, DENND1C, GPR108, MIR6791, FBXL12, PPAN, PPAN-P2RY11, KRI1, CDKN2D, SLC44A2, DNM2, MIR638, CARM1, ZNF653, ENSG00000267477, ZNF791, ZNF490, TNPO2, C19orf53, AC008686.1,
TPM4, SLC35E1, LOC105372295, AC008764.7, COPE, DDX49, ZNF101, ZNF682, ZNF302, SCGB2B2, ENSG00000279329, ZNF599, ZFP14, AC092295.1, ZNF260, ZNF567, ENSG00000225975, ZNF790, ZNF573, ENSG00000267422, ENSG00000288919, RPS16, ZNF546, RAB4B, EGLN2,
ZNF428, ZNF230, ZNF230-DT, ZNF235, NECTIN2, PPP1R13L, POLR1G, VASP, QPCTL, SNRPD2, SYMPK, LIG1, ZSWIM9, LMTK3, NUCB1, SCAF1, PNKP, NKG7, ZNF766, ZNF677, SYT5, PPP6R1, ZNF628, ENSG00000269859, ZNF524,
FIZ1, ZNF865, ZNF444, ZNF460, ZNF460-AS1, ZNF543, ZNF548, ENSG00000269533, ZNF773, ZNF671, ZNF586, SLC27A5, AC012313.9, MZF1, RPL23AP79, RNASEH1, RNASEH1-DT, ENSG00000286905, NOL10, RN7SL832P, E2F6, RAB10, HADHA, HADHB, SELENOI,
ADGRF3, ZNF513, TTC27, RPS27A, CLHC1, PPP4R3B-DT, PPP4R3B, ENSG00000228590, REL, REL-DT, MDH1, WDPCP, LINC00309, AAK1, SNRNP27, MCEE, MPHOSPH10, PRADC1, CCT7, TPRKB, DCTN1, PCGF1, HTRA2, EIF2AK3-DT, RPIA,
FAHD2A, MITD1, MRPL30, DBI, C2orf76, IWS1, SMPD4BP, MZT2A, ZEB2, RIF1, WIPF1, NFE2L2, AC079305.1, OSGEPL1, OSGEPL1-AS1, PMS1, ORMDL1, STK17B, HSPE1, HSPD1, HSPE1-MOB4, NOP58, FASTKD2, MDH1B, MRPL44,
DOCK10, RHBDD1, ENSG00000290086, NRSN2-AS1, IDH3B, ENSG00000228293, ENSG00000274949, ESF1, NDUFAF5, NANP, ZNF337-AS1, ENSG00000289875, TM9SF4, ASXL1, AHCY, PIGU, SPAG4, AAR2, RAB5IF, RBL1, AL136172.1, TTI1, RPRD1B, MYBL2, YWHAB,
AL008725.1, DNTTIP1, WFDC3, ACOT8, ZSWIM3, ZMYND8, ZFP64, RAE1, PMEPA1, NKILA, ARFRP1, ZGPAT, MRPL39, CFAP298, CFAP298-TCP10L, IFNAR1, ENSG00000289238, ENSG00000237945, ENSG00000159216, HLCS, AP001432.1, HMGN1, LCA5L, SH3BGR, MX2,
ZNF295-AS1, ZBTB21, MIR6815, PRMT2, ESS2, HIRA, MRPL40, GNB1L, RTL10, ENSG00000289960, THAP7, THAP7-AS1, PPM1F, ENSG00000224086, ENSG00000227710, SNRPD3, GUCD1, GGT1, ENSG00000213888, GCAT, ANKRD54, TOB2, ENSG00000289841, LOC101927344, ARFGAP3,
TBC1D22A, TUBGCP6, ENSG00000288871, LOC124906209, THUMPD3-AS1, SEC13, ANKRD28, CRTAP, UBP1, IFRD2, TMEM115, DCAF1, ABHD14A-ACY1, ABHD14A, RPL29, POC1A, DCP1A, TASOR, KBTBD8, AC020655.1, SHQ1, NSUN3, DHFR2, RPL24, ENSG00000244119,
PLCXD2, SIDT1, GSK3B, RABL3, GTF2E1, EAF2, IQCB1, FAM162A, MIX23, UMPS, ENSG00000288713, EEFSEC, RUVBL1, PIK3R4, STAG1-DT, TRPC1, AC072028.1, SERP1, CCNL1, NMD3, RPL22L1, PEX5L, SOX2-OT, ALG3, EEF1AKMT4,
EEF1AKMT4-ECE2, EIF4A2, AC112907.3, RFC4, BCL6, ENSG00000289331, ENSG00000290021, IL1RAP, ENSG00000232874, LSG1, RNF168, SLBP, TMEM128, ENSG00000289032, SLC2A9-AS1, ENSG00000288940, ARAP2-AS1, AASDH, ENSG00000269921, POLR2B, COPS4, HELQ, MRPS18C, NUDT9, PPM1K,
PPM1K-DT, GSTCD, INTS12, ELOVL6, EXOSC9, JADE1, SCLT1, ELF2, ENSG00000288785, ZNF827, ARFIP1, TIGD4, GUCY1B1, ETFDH, C4orf46, SAP30-DT, MARCHF6, SUB1, RICTOR, ENSG00000289196, OXCT1, FBXO4, PRELID3BP5, KIF2A, IPO11,
PPWD1, CENPK, AC010273.2, CERT1, POLK, COX7C, POLR3G, MBLAC2, SLC25A46, WDR36, AC008572.1, YTHDC2, SRFBP1, SLC12A2, SLC12A2-DT, ENSG00000197536, ENSG00000283782, HSPA4, ENSG00000279691, AC113410.4, CDKL3, EGR1, ENSG00000289267, TNIP1, GEMIN5,
TTC1, Y_RNA, BNIP1, ENSG00000253172, AC008443.9, MIR4638, BLOC1S5, BLOC1S5-TXNDC5, C6orf62, LINC02828, H2BC4, ENSG00000283064, H4C4, H4C5, H4C8, ENSG00000289447, LOC105374988, H2BC12, H2AC12, ZNF184, AL021918.5, H4C13, AL358933.1, ZSCAN16-AS1, DDX39B,
DDX39B-AS1, TREML2, TFEB, RPL7L1, SLC29A1, HSP90AB1, EFHC1, GCLC, CDC50A, TMEM30A-DT, ZNF292, ENSG00000213204, CFAP206, RNGTT, ENSG00000280277, ENSG00000289931, MAP3K7, CCNC, SEC63, ENSG00000272476, SESN1, CEP57L1, MICAL1, CDC40, FYN,
FYN-DT, CEP85L, ASF1A, LOC124901407, ARID1B, HNRNPA1P49, RBAK, RBAK-RBAKDN, ZDHHC4, C1GALT1, SP4, ENSG00000290069, NUP42, CCDC126, CBX3, HNRNPA2B1, HIBADH, CDK13, ENSG00000259826, MPLKIP, SUGCT, UBE2D4, FASTKD4, VOPP1, ZNF680,
TYW1B, STYXL1, MDH2, CLDN12, ENSG00000273299, BET1, ZKSCAN5, PMS2P1, ENSG00000272752, ENSG00000290682, MEPCE, PPP1R35, PPP1R35-AS1, MUC12-AS1, DNAJB9, THAP5, SMIM30, ENSG00000289630, ZC3HC1, CHCHD3, RNU6-92P, SLC35B4, AKR1B1, CREB3L2, ZNF786,
ZNF398, ACTR3C, LRRC61, REPIN1, LMBR1, ESYT2, VPS37A, CNOT7, DPYSL2, TRIM35, PTK2B, EXTL3, EXTL3-AS1, WRN, PURG, RNF122, ERLIN2, LOC102723701, PLEKHA2, THAP1, ENSG00000286837, TGS1, TMEM68, RPS20, SNORD54,
ENSG00000253603, GGH, ENSG00000245910, PKIA, MRPS28, COX6C, AC105328.1, YWHAZ, ENSG00000202360, AZIN1, ENSG00000253320, ENSG00000289653, SLC25A32, DCAF13, OXR1, TMEM65, PCAT2, AC011257.1, PLEC, EXOSC4, AC109322.1, ENSG00000290230, NDUFB6, UBE2R2, STOML2,
TMEM8B, KIF27, SECISBP2, FAM120A, FAM120AOS, TEX10, CT70, POLE3, C9orf43, CNTRL, RC3H2, LRSAM1, RPL12, TBC1D13, MED27, MED22, RPL7A, MSL3, GEMIN8, TXLNG, SAT1, SAT1-DT, LOC127933115, BCOR, MED14,
ENSG00000234636, USP9X, KRABD4, ZNF674-AS1, ZNF674, WDR13, MAGEH1, MIR4536-2, MIR4536-1, LAS1L, TAF1, MAGT1, ZNF711, HPRT1, HTATSF1, TMEM187, TNFRSF4, CCNL2, MRPL20-AS1, MRPL20, ATAD3B, MIB2, AL691432.2, GNB1, GNB1-DT,
MORN1, RER1, PEX10, PANK4, HES5, AL139246.5, WRAP73, LRRC47, C1orf174, LINC01134, KCNAB2, RERE, H6PD, RNA5SP40, PEX14, ZBTB17, SZRD1, RNU1-1, AL137802.2, SDHB, ENSG00000226664, MUL1, ZBTB40, ZNF436, ZNF436-AS1,
E2F2, PITHD1, ELOA-AS1, CNR2, SRSF10, SRRM1, RUNX3, RHCE, MACO1, RPS6KA1, LOC124904769, ARID1A, ENSG00000290006, GPATCH3, TMEM222, IFI6, PPP1R8, ENSG00000286433, PHACTR4, YTHDF2, ENSG00000289291, EPB41, SRSF4, PUM1, SPOCD1,
KHDRBS1, IQCC, ENSG00000224066, LCK, RBBP4, TSLIG1, ZMYM6, ZMYM1, ENSG00000271741, CLSPN, GNL2, AL513220.1, CDCA8, MTF1, ENSG00000230955, SF3A3, ENSG00000238063, NDUFS5, LOC130932201, LINC02811, CAP1, PPT1, ZMPSTE24, ENSG00000259943, NFYC,
ENSG00000204060, PPIH, ERMAP, SVBP, IPO13, ENSG00000288573, DMAP1, UROD, HECTD3, TESK2, ENSG00000288208, MMACHC, CCDC163, PRDX1, NASP, ENSG00000289407, KLHL27, LINC00853, ENSG00000225506, CMPK1, CDKN2C, ENSG00000290102, OSBPL9, NRDC, KTI12,
SCP2, MAGOH, MAGOH-DT, TTC4, NFIA, USP1, ATG4C, ITGB3BP, EFCAB7, MIER1, SRSF11, AL353771.1, ANKRD13C, C1orf52, LRRC8B, AL596214.1, LRRC8C, LRRC8C-DT, ENSG00000271949, ZNF326, ENSG00000228175, ENSG00000225446, LINC02609, ZNF644, GFI1,
DIPK1A, ENSG00000289544, MTF2, DR1, ENSG00000223745, BCAR3, MIR760, AL049796.1, DNTTIP2, ABCD3, AC118469.2, F3, ENSG00000288736, SLC35A3, AC118553.1, ENSG00000283761, CDC14A, EXTL2, SLC30A7, ENSG00000225938, S1PR1, RNPC3, RNPC3-DT, PRMT6, PRPF38B,
ENSG00000290126, GPSM2, TMEM167B, TMEM167B-DT, SORT1, PSMA5, CYB561D1, AMPD2, RBM15, RBM15-AS1, LRIF1, AL360270.3, CEPT1, DRAM2, WNT2B, ST7L, CAPZA1, ENSG00000226419, MAGI3, DCLRE1B, AP4B1, TRIM33, BCAS2, CSDE1, CD58,
WARS2, WARS2-AS1, SEC22B, RNVU1-19, AC253572.2, PEX11B, GNRHR2, LIX1L-AS1, RBM8A, ENSG00000280778, ENSG00000289565, RNVU1-6, ENSG00000233396, AC239799.2, LOC124904613, ENSG00000287978, ACP6, RNVU1-22, H2BC21, H2AC20, BOLA1, ANP32E, RPRD2, TARS2, MCL1,
LOC107985203, SETDB1, LYSMD1, ENSG00000163156, VPS72, ILF2, KCNN3, PMVK, AL451085.1, SLC50A1, THBS3-AS1, MIR92B, MEX3A, SLC25A44, TMEM79, SMG5, TSACC, CCT3, MIR9-1HG, MRPL24, PRCC, SH2D2A, ETV3, FCRL3, AL138899.1,
IFI16, TAGLN2, DCAF8, DCAF8-DT, PFDN2, NIT1, AL592295.4, AL592295.5, FCRLA, ATF6, ATF6-DT, NUF2, RGS5, LOC127814295, AL356441.1, SCYL3, KIFAP3, CENPL, RABGAP1L, CACYBP, LOC105371622, COP1, ENSG00000236021, TOR1AIP2, TOR1AIP1,
AL353708.3, CEP350, AL353708.1, ENSG00000230124, DHX9, ENSG00000287808, SMG7, AL136987.1, TIMM17A, ADIPOR1, LAX1, SNRPE, PPP1R15B, ENSG00000288934, ELK4, RAB29, AC119673.1, IKBKE, C1orf74, UTP25, AL034351.3, SLC30A1, ENSG00000233626, DTL, INTS7,
ATF3, BPNT1, DUSP10, MIA3, TP53BP2, ENSG00000288999, NVL, ENSG00000289341, ENSG00000275406, PARP1, ARF1, IBA57, IBA57-DT, TTC13, ARV1, SPRTN, EXOC8, ENSG00000289057, B3GALNT2, LYST, ERO1B, MTR, FH, COX20, BX323046.2,
DRC8, ENSG00000272195, TFB2M, CNST, ZNF670-ZNF695, ZNF670, LARP4B, GTPBP4, AL359878.1, ASB13, FBH1, ANKRD16, CELF2, FAM107B, CDNF, HSPA14, MSANTD7, DCLRE1C, PTER, MIR1915, MLLT10, GPR158-AS1, APBB1IP, ZNF438, ZEB1,
ZEB1-AS1, ENSG00000237797, CUL2, CREM, ZNF248, ENSG00000236514, ZNF25, ZNF25-DT, ZNF33B, LOC105378268, ZNF32, ZNF22-AS1, ZNF22, AC068898.1, ERCC6, CSTF2T, TFAM, CTNNA3, AL133551.1, SIRT1, STOX1, DDX21, SAR1A, PALD1, RNU7-38P,
DDIT4, DDIT4-AS1, DNAJB12, NUDT13, ECD, FAM149B1, DNAJC9, DNAJC9-AS1, SYNPO2L, POFUT4, ENSG00000279689, C10orf55, COMTD1, GHITM, WAPL, WAPL-DT, MINPP1, ENSG00000286445, KLLN, MLDHR, PANK1, FGFBP3, FGFBP3-AS1, BTAF1, CPEB3,
MARCHF5, KIF11, TCTN3, ENTPD1, ENTPD1-AS1, AL136181.1, TM9SF3, FRAT2, ENSG00000225850, CHUK, ENSG00000227492, OLMALINC, ENSG00000289301, SLF2, AL138762.1, NPM3, OGA, KCNIP2-AS1, ARMH3, PPRC1, NFKB2, C10orf95, C10orf95-AS1, NT5C2, SFR1,
MXI1, SMNDC1, SMC3, ENSG00000203497, ZDHHC6, VTI1A, CASP7, ABLIM1, TRUB1, RAB11FIP2, CASC2, LINC02944, MCMBP, NSMCE4A, C10orf88, BUB3, LHPP, AL731577.2, ENSG00000289280, MTG1, RIC8A, PGGHG, SLC25A22, PANO1, CHID1,
TOLLIP, TOLLIP-DT, TSSC4, FAM86GP, MIR4687, OR52N2, TPP1, AC091564.6, MRPL17, TRIM66, RPL27A, ENSG00000289518, BTBD10, AC021269.3, PSMA1, ENSG00000256206, CYP2R1, C11orf58, SAAL1, ENSG00000255254, SPTY2D1, ZDHHC13, SVIP, AC006299.1, CCDC34,
BDNF, DNAJC24, DCDC1, AC068205.2, EXT2, CRY2, DGKZ, AMBRA1, DDB2, NR1H3, ACP2, PTPMT1, MTCH2, FNBP4, NUP160, SSRP1, CLP1, ZDHHC5, MED19, TMX2, TMX2-CTNND1, SELENOH, ENSG00000254732, ENSG00000255299, LPXN,
ZFP91, ENSG00000255073, FAM111A-DT, LOC100422399, DTX4, LINC02739, PRPF19, ENSG00000257052, FADS3, EEF1G, ENSG00000289562, B3GAT3, GANAB, INTS5, UBXN1, BSCL2, POLR2G, STX5, STX5-DT, TEX54, SNORD27, ATL3, RTN3, COX8A, ENSG00000256100,
FERMT3, BAD, GPR137, AP005273.2, SF1, ENSG00000269038, ARL2, ARL2-SNX15, CDCA5, ZFPL1, POLA2, ENSG00000285816, AP000944.6, NEAT1, ENSG00000278144, ENSG00000290057, AP000769.2, ENSG00000290026, SIPA1, RELA, RNASEH2C, CFL1, SART1, YIF1A, AP001107.3,
BBS1, RBM14, RBM14-RBM4, RBM4, TOP6BL, SPTBN2, ANKRD13D, AP001885.2, RAD9A, NDUFV1, NDUFV1-DT, PPP6R3, IGHMBP2, MRPL21, CLPB, PDE2A, ARAP1, STARD10, FCHSD2, ARHGEF17, RELT, FAM168A, POLD3, NEU3, UVRAG,
ENSG00000255507, EMSY, EMSY-DT, PAK1, AP003680.1, NDUFC2, NDUFC2-KCTD14, ALG8, KCTD21-AS1, RAB30-DT, TMEM126B, HIKESHI, CEP295, TAF1D, BKGD, ENSG00000284057, MRE11, ANKRD49, RPS6P17, BIRC2, ENSG00000288833, ALKBH8, C11orf65, POU2AF1, TIMM8B,
SDHD, ENSG00000255292, ZW10, PAFAH1B2, ENSG00000254678, SIDT2, FXYD2, CD3D, CD3G, ENSG00000255422, VPS11, LOC124902769, H2AX, C2CD2L, USP2, USP2-AS1, EI24, CHEK1, ENSG00000288907, DDX25, PUS3, ETS1-AS1, GLB1L3, ENSG00000289399, KDM5A,
CCDC77, DCP1B, AC005342.1, CRACR2A, ENSG00000283138, FERRY3, RAD51AP1, KCNA6, TAPBPL, CD27-AS1, ENSG00000255966, NOP2, ZNF384, ENSG00000289303, MLF2, C12orf57, RNU7-1, U47924.2, PTPN6, LPCAT3, LOC105369728, ENSG00000291107, CD69, MAGOHB, LINC02366,
ETV6, BORCS5, LOH12CR2, ATF7IP, ENSG00000244573, ENSG00000290040, ARHGDIB, STRAP, EPS8, AEBP2, KRAS, AC087239.1, ENSG00000289928, INTS13, FGFR1OP2, TM7SF3, AMN1, AMN1-AS1, GXYLT1, PPHLN1, ZCRB1, ENSG00000273015, ENSG00000289229, ARID2, SCAF11,
ENSG00000289046, SLC38A2, SLC38A2-AS1, CACNB3, TUBA1B, ENSG00000258017, TROAP, NCKAP5L, BCDIN3D-AS1, TFCP2, RARG, CALCOCO1, ENSG00000289854, DGKA, CDK2, PMEL, AC025162.1, SPRYD4, PTGES3, NEMP1, NAB2, R3HDM2, R3HDM2-DT, GLI1, ARHGAP9,
MIRLET7I, LINC01465, RXYLT1, SRGAP1, KICS2, ENSG00000243024, XPOT, LEMD3, LOC124902953, TMBIM4, ENSG00000228144, CAND1, NUP107, LOC100507250, CCT2, RAB3IP, RAB3IP-DT, KCNMB4, TBC1D15, OSBPL8, ENSG00000257526, PAWR, PPP1R12A, PPP1R12A-AS1, BTG1,
ENSG00000245904, LINC02391, UBE2N, SOCS2, SOCS2-AS1, NR2C1, VEZT, FGD6, METAP2, CDK17, CFAP54, LINC02453, TMPO, TMPO-AS1, NUP37, PARPBP, UQCC6, ALDH1L2, WASHC4, TMEM263, TMEM263-DT, PWP1, ISCU, C12orf76, ARPC3,
ATXN2, ATXN2-AS, ERP29, TMEM116, NAA25, RPL6, MAP1LC3B2, SPRING1, RNFT2, TESC, ENSG00000258285, RAB35, RAB35-AS1, RNU4-1, NRAV, ANAPC5, ENSG00000286586, RHOF, DIABLO, VPS33A, ENSG00000256861, DENR, ARL6IP4, TMED2, ENSG00000247373,
DDX55, GTF2H3, EIF2B1, SFSWAP, EP400, PXMP2, POLE, ENSG00000256632, GOLGA3, ZNF26, ZNF84, ZNF84-DT, ZNF891, ZNF10, ENSG00000256825, ZMYM2, IFT88, LOC105370103, MIPEPP3, LOC101928764, MICU2, SPATA13, NUP58, AL590787.1, RPL21,
ENSG00000234772, ENSG00000275294, MTIF3, ENSG00000289827, SLC7A1, KATNAL1, LINC00426, HMGB1, USPL1, N4BP2L1, N4BP2L2, RFC3, ALG5, EXOSC8, ENSG00000215483, ENSG00000230710, SLC25A15, KBTBD6, KBTBD6-DT, KBTBD7, NUFIP1, GPALPP1, GTF2F2, CAB39L, SETDB2,
KPNA3, AL136301.1, DLEU2, ENSG00000275559, ENSG00000276089, AL137060.3, INTS6, INTS6-AS1, RPS4XP16, MRPS31P5, COMMD6, NDFIP2, NDFIP2-AS1, TGDS, ENSG00000234267, IPO5, GPR18, TM9SF2, ENSG00000203441, LIG4, ABHD13, NAXD, NAXD-AS1, ING1, TUBGCP3,
PCID2, CUL4A, CDC16, CHAMP1, ANG, RNASE4, ENSG00000259171, ZNF219, METTL3, TRD-AS1, ENSG00000259003, ENSG00000259054, OXA1L, OXA1L-DT, HAUS4, MIR4707, ACIN1, PABPN1, NGDN, ENSG00000157306, NRL, DCAF11, IPO4, AL136295.17, SCFD1,
HEATR5A, HEATR5A-DT, SRP54, ENSG00000258704, PPP2R3C, PRORP, ENSG00000258790, BRMS1L, AL162311.3, PNN, PNN-AS1, KLHL28, LRR1, RPS29, RPL36AL, MGAT2, RN7SL2, AL627171.1, ARF6, TRIM9, GNG2, TXNDC16, GPR137C, STYX, AL163953.1,
BMP4, FBXO34, FBXO34-AS1, ATG14, TMEM260, AP5M1, EXOC5, NAA30, ARID4A, PSMA3-AS1, RPL17P2, MNAT1, PRKCH, ESR2, AL161756.1, PIGH, LOC107984709, SLC39A9, ERH, CCDC177, SRSF5, MED6, AC004828.1, PSEN1, ZNF410,
COQ6, FAM161B, ALDH6A1, LIN52, YLPM1, DLST, TMED10, AL691403.2, POMT2, GSTZ1, ADCK1, FOXN3, FOXN3-AS1, PSMC1, NRDE2, CALM1, TRIP11, SNHG10, SCARNA13, PAPOLA, ENSG00000260806, SETD3, CYP46A1, ENSG00000258560, YY1,
ENSG00000258982, AL157871.2, WARS1, WDR25, PPP2R5C, ENSG00000259088, AL137779.1, CINP, TECPR2, EIF5, ENSG00000291313, MARK3, BAG5, COA8, ENSG00000256500, ATP5MJ, BRF1, NIPA2, FAN1, EMC4, SLC12A6, GOLGA8B, DPH6, DPH6-DT, TSLIG3B,
RASGRP1, LOC105370777, BUB1B, RHOV, ENSG00000274798, INO80, EXD1, CHP1, OIP5-AS1, OIP5, NUSAP1, MAPKBP1, UBR1, SERF2, MFAP1, AC051619.6, SHF, AC051619.7, DUT, DUT-AS1, CEP152, ENSG00000259700, MIR4716, DTWD1, FAM227B,
ENSG00000273674, AP4E1, DMXL2, ENSG00000259632, ARPP19, RSL24D1, PIGB, PIGBOS1, MINDY2, RNF111, FAM81A, BNIP2, USP3, SNX1, CIAO2A, PPIB, CSNK1G1, TRIP4, OAZ2, SLC24A1, INTS14, RAB11A, MAP2K1, ZWILCH, RPL4,
SMAD3-AS1, MAP2K5, MAP2K5-DT, FEM1B, ENSG00000260657, AC026583.1, PARP6, UBL7, UBL7-DT, CLK3, AC100835.1, CSK, MIR4513, ULK3, MPI, ENSG00000260483, PRMT2IP, IMP3, AC105020.6, ETFA, SH2D7, SKIC8, AC090607.5, IREB2, PSMA4,
CHRNA3, MTHFS, AC015871.7, IL16, WHAMM, C15orf40, ENSG00000288850, ZSCAN2, MIR7706, ISG20, IDH2, SEMA4B, UNC45A, HDDC3, LUNAR1, MEF2A, LINS1, ASB7, SNRPA1, SNRPA1-DT, POLR3K, SNRNP25, LUC7L, ENSG00000282907, WDR90,
ENSG00000228201, WDR24, Z92544.2, ANTKMT, CIAO3, TSR3, GNPTG, UQCC4, JPT2, MAPK8IP3, MRPS34, EME2, NUBP2, SPSB3, TBL3, ENSG00000277602, MLST8, ATP6V0C, ENSG00000259784, PRSS27, SRRM2, SRRM2-AS1, ZNF213, ZNF213-AS1, ZNF200,
TFAP4, MGRN1, ALG1, CARHSP1, CARHSP1-DT, HAPSTR1, NUBP1, ENSG00000289073, LITAF, MIR365A, NDE1, ARL6IP1, ENSG00000260342, CCP110, THUMPD1, ERI2, COG7, LOC124903667, NDUFAB1, RBBP6, ZKSCAN2, ZKSCAN2-DT, NSMCE1, NSMCE1-DT, XPO6,
SGF29, AC020765.2, ATXN2L, AC145285.6, AC133550.3, NFATC2IP, SPNS1, ENSG00000261067, LAT, PAGR1, ALDOA, AC093512.1, ZNF48, SEPTIN1, DCTPP1, ITGAL, ZNF768, ENSG00000278922, ZNF747-DT, ENSG00000261459, AC002310.2, SRCAP, SRCAP-AS1, MIR762HG, MIR4519,
FBXL19, FBXL19-AS1, STX4, ZNF668, ZNF646, VKORC1, ENSG00000255439, ARMC5, AC026471.1, VPS35, HDIP1, BRD7, AC007493.2, AKTIP, IRX5, ENSG00000289307, HERPUD1, RSPRY1, PSME3IP1, CFAP20, ENSG00000260927, CENPT, NUTF2, EDC4, SMPD3,
AC099521.3, UTP4, CHTF8, DERPC, PDF, NIP7, COG8, NQO1, NQO1-DT, WWP2, FCSK, SF3B3, MTSS2, ZNF23, ENSG00000247324, AP1G1, AC009053.2, PDPR2P, WDR59, ENSG00000260479, GSE1-AS1, GSE1, COX4I1, EMC8, MTHFSD,
FLJ30679, ENSG00000260498, ZC3H18, ENSG00000289151, APRT, ACSF3, ZNF778, ZNF778-DT, ANKRD11, RPL13, ENSG00000200084, CDK10, LINC02166, ZNF276, DBNDD1, VPS53, CRK, INPP5K, PITPNA, MIR212, MIR132, SGSM2, ATP2A3, MYBBP1A, PSMB6,
AC004771.4, DERL2, MIS12, BACC1, ACADVL, GABARAP, ENSG00000279641, ELP5, CTDNEP1, EIF5A, NEURL4, CHRNB1, SENP3, EIF4A1, ENSG00000264772, MPDU1, MPDU1-AS1, TP53, ENSG00000288748, ENSG00000288929, PER1, MIR4521, PFAS, GAS7, SNHG29,
ENSG00000277108, ZNF624, AC098850.2, LINC03227, LINC02090, PEMT, AC020558.1, SREBF1, DRG2, ALKBH5, LLGL1, SMCR8, TOP3A, AKAP10, TMEM97, POLDIP2, VMA12, ENSG00000258924, AC010761.6, NEK8, ERAL1, TAOK1, AC068025.1, MIR4523, GOSR1,
TEFM, LRRC37B, ENSG00000264300, ENSG00000277511, RHOT1, LNCMB1, C17orf75, PSMD11, CDK5R1, CCT6B, ZNF830, RFFL, RAD51D, SLFN11, PEX12, AP2B1, RPL23, SNORA21, ENSG00000280177, MIR6884, NR1D1, NKIRAS2, KAT2A, RAB5C, ENSG00000267261,
ENSG00000267658, HSD17B1-AS1, PSMC3IP, AC067852.5, BECN1, PSME3, MIR6781, PTGES3L-AARSD1, RUNDC1, PTGES3L, IFI35, TMUB2, ASB16-AS1, GPATCH8, ACBD4, AC068234.3, LRRC46, PNPO, ENSG00000234494, NFE2L1, NFE2L1-DT, CALCOCO2, SNF8, ENSG00000289021, PPP1R9B,
ANKRD40, MSI2, MRPS23, CUEDC1, MKS1, LPO, LOC105371841, MIR142, MIR142HG, SUPT4H1, ENSG00000289147, GDPD1, DHX40, USP32, BRIP1, MAP3K3, STRADA, PSMC5, FTSJ3, AMZ2P1, BPTF, SLC16A6, PRKAR1A, KCNJ16, VCF1,
MTNAP1, CD300A, NHERF1, ENSG00000266036, MIR3615, MRPL58, MIF4GD, MIF4GD-DT, GRB2, ENSG00000265342, TMEM94, GALK1, H3-3B, UNK, MIR4738, MFSD11, SRSF2, MIR636, SNHG20, SCARNA16, MIR6516, TK1, AFMID, CBX8, EIF4A3,
ENSG00000279259, ENDOV, RNF213-AS1, AC120024.1, ACTG1, AC139530.1, ENSG00000262660, MRPL12, MCRIP1, P4HB, ANAPC11, ALYREF, DUS1L, CCDC57, HEXD, OGFOD3, AC132938.6, THOC1, ENSG00000263884, TYMS, ENSG00000176912, AP001178.1, AP005329.3, TGIF1, LINC00667,
ENSG00000264575, AP001496.2, ZBTB14, TWSG1, TWSG1-DT, AP001033.3, ENSG00000266891, AP001180.2, CEP76, PSMG2, RNMT, MIMS1, ANKRD20A5P, CYP4F35P, ESCO1, SNRPD1, RBBP8, AC090912.1, MIR4741, SS18, AQP4-AS1, ZNF397, ZNF24, ELP2, SLC39A6
